Organism: Homo sapiens
Source: Harmonizome dataset HumanCyc Pathways
Set type: pathway
Association: protein-pathway associations from curated pathways
Measurement: association by literature curation

Genes (7):
AKR1C3, CYP17A1, HSD17B3, HSD3B1, HSD3B2, SRD5A1, SRD5A2

Gene set: androgen biosynthesis
The chemical reactions and pathways resulting in the formation of androgens, C19 steroid hormones that can stimulate the development of male sexual characteristics. (Gene Ontology, GO_0006702)
Link: http://humancyc.org/HUMAN/NEW-IMAGE?type=PATHWAY&object=PWY66-378
